DG(15:0/0:0/18:1n9)
Homo sapiens, Harmonizome dataset HMDB Metabolites of Enzymes

Link: http://www.hmdb.ca/metabolites/HMDB55990
Set type: metabolite
Association: protein-metabolite associations by manual literature curation
Measurement: association by literature curation

Genes (108):
PNLIPRP1, CEL, PRKCD, RASGRP4, VAV2, PNPLA2, PLCD1, DGKA, AGK, PNLIP, CDC42BPB, LIPF, ARHGEF2, BRAF, LPL, PLPP3, ARHGEF28, PNPLA3, CHPT1, PGS1, PLCH2, MOGAT2, DGKG, STAC3, KSR1,
PRKCA, RAPGEF2, KSR2, UNC13B, LIPE, DGKH, AWAT2, PRKD1, DGKD, SLC27A1, DGKB, PRKCH, UNC13C, ROCK2, PRKCZ, GMIP, RASGRP1, DGAT1, PRKCI, DEF8, RAF1, CDC42BPA, TRPC7, PRKD2, PLCG2,
PLCB1, PLCB4, PLCB3, PRKD3, PRKCG, CDS2, PRKCB, DGKK, UNC13A, PLCB2, PLPP2, TRPC3, PCYT1A, AKAP13, PRKCQ, CDC42BPG, DGKE, PRKCE, PLCZ1, PLCG1, PLEKHM1, PITPNM1, CDIPT, PNLIPRP3, SGMS1,
DAGLA, ROCK1, VAV3, DGKI, RASSF1, PLPP1, SGMS2, PNPLA4, CDS1, PLEKHM3, MOGAT1, RASGRP2, GAL3ST1, DGAT2L6, PLCD3, CIT, DGKQ, DAGLB, ARHGAP29, MOGAT3, DGAT2, ARAF, PLCE1, LIPC, PNLIPRP2,
LIPG, MYO9B, PLCD4, ARHGAP45, AWAT1, TNS2, PLCH1, TRPC6
